microRNA set: gluconeogenesis
Species: Homo sapiens
Database: miEAA, miRPathDB GO Biological process mature

microRNAs (9):
hsa-miR-425-3p, hsa-miR-186-5p, hsa-miR-331-3p, hsa-miR-200c-3p, hsa-miR-615-3p, hsa-miR-324-5p, hsa-miR-22-3p, hsa-miR-96-5p, hsa-miR-3177-3p
